Gene list: PIP(18:1(11Z)/16:1(9Z))
Species: Homo sapiens
Database: Harmonizome dataset HMDB Metabolites of Enzymes
Link: http://www.hmdb.ca/metabolites/HMDB09959
Set type: metabolite
Association: protein-metabolite associations by manual literature curation
Measurement: association by literature curation

Genes (80):
ACAP1, ASAP1, ATP10A, ATP10B, ATP10D, ATP11A, ATP11B, ATP11C, ATP8A1, ATP8A2, ATP8B1, ATP8B2, ATP8B3, ATP8B4, ATP9A, CAVIN2, INPP5D, INPPL1, PIGA, PIGB, PIGC, PIGF, PIGG, PIGH, PIGL,
PIGM, PIGN, PIGO, PIGQ, PIGS, PIGT, PIGU, PIGV, PIGW, PIGX, PIGY, PIGZ, PIK3C3, PIK3CA, PIK3CB, PIK3CD, PIK3CG, PIP4P1, PIP4P2, PISD, PITPNA, PITPNB, PITPNC1, PITPNM1, PITPNM2,
PITPNM3, PLA1A, PLCB1, PLCB2, PLCB3, PLCB4, PLCD1, PLCD3, PLCD4, PLCE1, PLCG1, PLCG2, PLCH1, PLCH2, PLCXD1, PLCXD2, PLCXD3, PLCZ1, PLEKHA8, PLSCR1, PLSCR2, PLSCR3, PLSCR4, PLSCR5, PLTP,
PREX1, PTDSS1, PTDSS2, PTEN, TPTE2
